Organism: Homo sapiens
Source: Enrichr library Rare Diseases AutoRIF Gene Lists
Set type: genes associated with a disease
Resource: https://amp.pharm.mssm.edu/geneshot/

Genes (213):
SLC11A1, CASP1, SCT, MAL, FH, SRF, INVS, GNLY, HLA-A, CCL3, NAT2, CXCL9, DPT, TYMP, TSPO, PTGS2, JAG1, RIDA, C3, TBP, MSN, HSPA8, PNP, GSC, IL13,
ERAS, AVP, CXCL10, MIA, NTM, EPHX1, CRP, CTRC, ALOX5, ABCC2, CD163, GGT5, POR, POLE, REN, C6, S100B, RHO, HGF, LPA, MARCO, STAT3, PALM, TNF, HRC,
CPM, INS, CEL, NODAL, PGM1, LTA4H, MR1, MANEA, PRL, BRAF, GNA11, STAM, C7, TNN, ALK, CCL18, CCL11, SCX, C9, SERPINA3, CD68, CASP3, S100A8, AGA, HSPA4,
VIP, IL10, ALB, AFM, MMP9, POMC, DAO, MIF, BAX, CIC, SLC11A2, MARS1, IL6, PDF, NRAS, SIGIRR, EED, NPY, HMGB1, AMPH, RAN, ASL, ITCH, KIN, FOXP3,
AHR, HES1, CHIA, CCR7, ACR, LEPR, CCL1, NELL2, LIF, NFASC, ADSL, SRL, CASP4, PKP3, CYP3A4, TIRAP, GEM, CYP2B6, TLR2, DST, CCL2, SIGLEC14, MIP, SRI, MOK,
TTPA, IL15, BOLL, SIGLEC5, APP, SIRPA, VDR, HLA-B, GAN, CCS, PAH, FURIN, APOE, FTL, PML, TLR9, MBP, MALL, EMB, APOB, CCL4, ECD, POLL, PIP, LAT,
MSC, LTB, CD14, IL2RA, TAT, KY, GNAQ, CEACAM5, SLC1A1, TG, CD5, ARC, BAD, FES, VEGFA, HP, IL17C, CBS, IL12RB1, SMS, PDIA6, TLE5, ENSA, LAMP2, UBC,
MAK, MUC16, CRH, TST, IFNG, GFAP, DLK1, NLRP3, CD4, GPT, GHRH, MTR, PTH, ATR, NOTCH1, IL2, AFP, ADM, BCR, CXCL2, STS, SCD, C2, ADA, PRKN,
NTS, SARAF, DLL1, ANO9, PLA2G4A, ACD, INHA, KIT, NAPA, CFP, TIMP1, BORA, VIT

Set: Tuberculous meningitis
